# Bare lymphocyte syndrome 2

Organism: Homo sapiens
Source: DisGeNET, all sources
Class: Disease or Syndrome

Score 0.3 or more (4):
- RFXANK (regulatory factor X associated ankyrin containing protein)
- CIITA (class II major histocompatibility complex transactivator)
- RFXAP (regulatory factor X associated protein)
- RFX5 (regulatory factor X5)

Score below 0.1, mostly text-mined (23):
HLA-C RFX1 B2M F10 ANXA2 FLNB HLA-A HLA-DPB1 HLA-DQA1 IL2 MNAT1 MAPK1 TAP1 TAP2 USO1 NXF1 SEC14L2 GPR162 NT5C3A IFT80 ANKRA2 H3C9P H3P29

UMLS: C2931418
